Mycoplasmopsis synoviae 53: curated Gene Ontology annotations
Source: UniProt-GOA
Evidence codes: IDA direct assay; ISS sequence or structural similarity

1,4-lactonase activity (molecular function, GO:0050490)
- MS53_0025 (Phospho-furanose lactonase): enables, IDA PMID:24955762

glycine-tRNA ligase activity (molecular function, GO:0004820)
- glyQS (Glycine--tRNA ligase): enables, ISS

protein dimerization activity (molecular function, GO:0046983)
- glyQS: enables, ISS
